microRNA set: NONMMUG006103
Species: Mus musculus
Database: miEAA, NPInter mature

microRNAs (3):
- mmu-miR-485-5p
- mmu-miR-342-3p
- mmu-miR-1962
